Set: GOBP_REGULATION_OF_HETEROCHROMATIN_ORGANIZATION
Species: Mus musculus
Database: MSigDB 2026.2.Mm, GO biological process
Description: regulation of heterochromatin organization
Exact source: GO:0120261

Members (17):
5430402P08Rik Asb7 Baz1a Cdk1 Cdk2 Cfdp1 Dnmt3l Elane Eri1 Eri2 Eri3 Kmt2a Padi4 Phf2 Phf8 Rlf Tpr
